phosphatidylinositol-3-phosphate biosynthetic process
Xenopus laevis, Gene Ontology annotations

The chemical reactions and pathways resulting in the formation of phosphatidylinositol-3-phosphate, a phosphatidylinositol monophosphate carrying the phosphate group at the 3-position.

Identifier: GO:0036092
Synonyms: phosphatidylinositol-3-phosphate anabolism; phosphatidylinositol-3-phosphate biosynthesis; phosphatidylinositol-3-phosphate formation; phosphatidylinositol-3-phosphate synthesis; PI(3)P biosynthesis; PtdIns3P biosynthesis
Parent terms: is a phosphatidylinositol phosphate biosynthetic process
Aspect: biological process
Evidence codes: IEA electronic annotation

Genes annotated directly (3):
- uvrag.S (UV radiation resistance associated S homeolog): acts upstream of or within, IEA
- pik3c3.L (phosphatidylinositol 3-kinase catalytic subunit type 3 L homeolog): acts upstream of or within, IEA
- uvrag.L (UV radiation resistance associated L homeolog): acts upstream of or within, IEA
